microRNA set: GO0045595 regulation of cell differentiation
Species: Rattus norvegicus
Database: miEAA, miRWalk GO mature

microRNAs (2):
- rno-miR-146a-5p
- rno-miR-494-3p
